# Class II Cys-based phosphatases

Organism: Homo sapiens
Source: HGNC gene groups

LMW (low-molecular-weight) phosphatases, or acid phosphatases, act on tyrosine phosphorylated proteins, low-MW aryl phosphates and natural and synthetic acyl phosphates.  The class II PTPs contain only one member, low-molecular-weight phosphotyrosine phosphatase (LMPTP).

Members (1):
- ACP1 (acid phosphatase 1)

Identifier: HGNC group 712
Parent terms: subgroup of Protein phosphatases
